BLOOD MODULE 3 4 UNDETERMINED
Homo sapiens, SignatureDB (Staudt laboratory)

Genes (301):
- ABI1
- AGPAT5
- AIMP1
- AKAP17A
- ANGEL2
- ANKLE2
- APC
- ARFGEF2
- ARGLU1
- ARHGAP12
- ARID4A
- ARID4B
- ARL6IP1
- ASNSD1
- ATF2
- ATP11B
- ATP2B1
- ATP2C1
- ATP8A1
- BRD1
- LDLRAD4
- SUCO
- TMEM267
- TRAPPC13
- RBM48
- CAND1
- CAPN7
- CASP7
- CBLL1
- MCUB
- CCDC93
- CDC14A
- CDK17
- CDKN1B
- CELF2
- CENPC
- CEP57
- CHD9
- CHMP2B
- CHORDC1
- CHUK
- CLASP1
- CLINT1
- CLK1
- CLK4
- CLPX
- CNOT2
- COMMD3-BMI1
- CRCP
- CREBBP
- CRKL
- CRY1
- CSNK1A1
- CSNK1G2
- CUL2
- CUL5
- CYLD
- CYP20A1
- CYTH1
- DCUN1D4
- DDX18
- DENND1B
- DERL1
- DHX15
- DLD
- DMTF1
- DNAJA2
- DPM1
- DR1
- DUSP11
- DYNLT3
- EAPP
- EID1
- EIF2AK3
- EIF4E
- ELF1
- ELMO2
- ERBIN
- EWSR1
- EXOSC9
- ARB2A
- FBXO11
- FBXO21
- FBXO3
- FBXO38
- FBXW11
- FCHSD2
- FIP1L1
- FMR1
- FOXJ3
- FOXN3
- FUBP1
- G3BP2
- GCC2
- GGNBP2
- GLS
- GOLGA4
- GOLGA6L9
- GOLGA7
- GPR65
- GTPBP4
- HERC1
- HIPK1
- HIVEP1
- HNRNPD
- HNRNPH1
- ILF3
- ITM2B
- ITPR1
- ITPR2
- ITSN2
- JAK1
- MARF1
- UFL1
- ICE1
- BLTP1
- KIN
- KPNA3
- KRAS
- KRT10
- KTN1
- LCP2
- LGALS8
- LIN7C
- LRRC40
- LUC7L2
- MAP4K3
- MAP4K4
- MAP4K5
- MAPK1IP1L
- MARCHF7
- MATR3
- MCFD2
- MED4
- MEX3C
- OGA
- MIS12
- MOB4
- MORC3
- MORF4
- MRPL9
- STK26
- MTF2
- MTMR6
- N4BP2L2
- NAA16
- NDUFA5
- NEMF
- NET1
- NIP7
- NIPBL
- NOL11
- NR3C1
- NRF1
- NUP153
- NUP54
- OSBPL8
- OTUD4
- PAIP1
- PANK3
- PAQR3
- PCF11
- PCNP
- PDCD4
- PDS5B
- PER2
- PGRMC2
- PHF3
- PIK3C2A
- PIK3CA
- PIK3R1
- PIKFYVE
- PLEKHF2
- PNRC1
- POLE3
- POM121C
- PPM1B
- PPP1CB
- PPP1R12A
- PRKD3
- PRPF39
- PRPF40A
- PRRC2C
- PSMC6
- PTGER4
- PTPRC
- QKI
- R3HDM1
- RABGGTB
- RAD21
- RALGAPA1
- RANBP2
- RAP1A
- RAP2C
- RASA4
- RB1CC1
- RBBP6
- RCBTB1
- RCN2
- REST
- RFC1
- RGPD8
- RHOT1
- RIF1
- RNF38
- RNF6
- RPS2
- RRN3
- RYK
- SAR1A
- SCAF8
- SCAPER
- SEC16A
- SEC24B
- SECISBP2L
- SENP6
- SERINC1
- SETD2
- SF3B1
- SIRT1
- SKI
- SLC25A32
- SLK
- PRELID3B
- SLTM
- SMARCA5
- SMC5
- SMCHD1
- MIEF1
- SMN1
- SMURF2
- SNRNP27
- SNRPB2
- SOCS5
- SREK1
- SRSF10
- SRSF11
- SRSF3
- ST13
- STAG2
- STAM
- STK17A
- STK25
- SUCLG2
- SUMO1
- SYNCRIP
- SYNJ1
- SYPL1
- TAF11
- TANK
- TCERG1
- TGS1
- THUMPD1
- TIMM17A
- TMED7
- TMEM123
- TNPO1
- TPP2
- TRIM33
- TRMT61B
- TSC22D2
- TSN
- TSPYL1
- TSPYL4
- TTC3
- U2AF2
- U2SURP
- UBA2
- UBA3
- UBE2B
- UBE3A
- UBL3
- UBP1
- UBR5
- UBXN4
- UPF3A
- USP14
- USP16
- VAPB
- VEZF1
- VPS8
- WAPL
- WBP11
- WDR82
- XPOT
- YEATS4
- YLPM1
- YTHDC1
- YTHDF2
- YWHAZ
- ZBED5
- ZBTB11
- ZC3H7A
- ZEB1
- ZBTB14
- ZFX
- ZBTB18
- ZNF292
- ZNF395
- ZNF43
- ZZEF1
